Organism: Drosophila melanogaster
Source: FlyEnrichr library GO Biological Process GeneRIF Predicted zscore
Set type: genes predicted for the term from their co-expression with genes already linked to it

Genes (28):
- Mi-2 (Mi-2)
- pon (partner of numb)
- pod1 (pod1 coronin)
- nito (spenito)
- Ino80 (INO80 complex subunit)
- Ptp69D (Protein tyrosine phosphatase 69D)
- sdk (sidekick)
- psq (pipsqueak)
- ed (echinoid)
- Sfmbt (Scm-related gene containing four mbt domains)
- Set8 (SET domain containing 8)
- CoRest (CoRest)
- Tollo (tollo)
- Chro (Chromator)
- chm (chameau)
- N (Notch)
- jumu (jumeau)
- hang (hangover)
- jing (jing)
- chif (chiffon)
- pzg (putzig)
- ADD1 (ADD domain-containing protein 1)
- DCP2 (Decapping protein 2)
- CtBP (C-terminal Binding Protein)
- Wnt5 (Wnt oncogene analog 5)
- dx (deltex)
- dlp (dally-like)
- Top2 (Topoisomerase 2)

Gene list: regulation of cellular protein localization (GO:1903827)
